Gene list: Presynaptic periactive zone
Species: Homo sapiens
Database: Enrichr library Jensen COMPARTMENTS
Set type: proteins located in a subcellular compartment
Resource: http://compartments.jensenlab.org/

Genes (20):
- SYT1 (synaptotagmin 1)
- ITSN1 (intersectin 1)
- SNAP91 (synaptosome associated protein 91)
- NMUR2 (neuromedin U receptor 2)
- BCL10 (BCL10 immune signaling adaptor)
- AMPH (amphiphysin)
- ACTR2 (actin related protein 2)
- NSF (N-ethylmaleimide sensitive factor, vesicle fusing ATPase)
- CTBP2 (C-terminal binding protein 2)
- TULP1 (TUB like protein 1)
- BSG (basigin (Ok blood group))
- ALK (ALK receptor tyrosine kinase)
- CLINT1 (clathrin interactor 1)
- MAPK14 (mitogen-activated protein kinase 14)
- DNMBP (dynamin binding protein)
- HPGDS (hematopoietic prostaglandin D synthase)
- WAS (WASP actin nucleation promoting factor)
- RAB11A (RAB11A, member RAS oncogene family)
- SYN3 (synapsin III)
- EPN1 (epsin 1)
